Organism: Homo sapiens
Source: Enrichr library Rare Diseases GeneRIF ARCHS4 Predictions
Set type: genes associated with a disease
Resource: https://www.ncbi.nlm.nih.gov/gene/about-generif

Genes (200):
ANAPC11, ATP5F1C, ATP5F1E, ATP5IF1, ATP5MC1, ATP5MC2, ATP5MF, ATP5MG, ATP5MJ, ATP5MK, ATP5PB, ATP5PD, ATP5PF, ATP5PO, BANF1, CENPW, CHCHD1, CISD1, CKMT2, COA3, COA4, COA6, COMMD6, COX14, COX16,
COX17, COX4I1, COX5A, COX5B, COX6A1, COX6B1, COX6C, COX7A2, COX7B, COX7C, COX8A, COXFA4, CUTA, CYCS, DAD1, DMAC1, ECH1, ECHS1, EIF3K, ELOB, FKBP3, FMC1, GAMT, GOT1, GTF3C6,
HDDC2, HIGD2A, HIKESHI, HINT1, KGD4, LAMTOR2, LDB3, LRRC2, LSM2, LSM3, LSM5, LSM7, MB, MDH1, MDH2, METTL5, MGST3, MICOS10, MRPL13, MRPL14, MRPL15, MRPL20, MRPL21, MRPL27, MRPL33,
MRPL36, MRPL40, MRPL51, MRPL57, MRPS15, MRPS18C, MRPS24, MRPS28, MRPS33, NDUFA1, NDUFA11, NDUFA12, NDUFA13, NDUFA2, NDUFA6, NDUFA7, NDUFA8, NDUFAB1, NDUFAF4, NDUFB1, NDUFB10, NDUFB11, NDUFB2, NDUFB3, NDUFB4,
NDUFB6, NDUFB8, NDUFB9, NDUFC1, NDUFC2, NDUFC2-KCTD14, NDUFS4, NDUFS5, NDUFS6, NDUFS8, NDUFV2, NHP2, NME1, NOL7, NOP10, PARK7, PDCD5, PET100, PFDN2, PHPT1, PIN4, POLR2F, POLR2G, POLR2I, POLR2L,
POMP, PSMA4, PSMB1, PSMB6, PSMB7, RBIS, RBX1, ROMO1, RPA3, RPL17-C18orf32, RPL21, RPL26L1, RPL32, RPL34, RPL35, RPL35A, RPL36, RPL36A, RPL36AL, RPLP1, RPS13, RPS14, RPS19, RPS23, RPS26,
RPS27A, RPS28, RTRAF, RWDD1, SAP18, SEC61B, SELENOH, SEM1, SERF2, SF3B5, SF3B6, SLC25A4, SLIRP, SNRPB2, SNRPC, SNRPD1, SNRPD2, SNRPD3, SNRPF, SNRPG, SNU13, SOD1, SRP14, SSBP1, TBCA,
TCAP, TIMM13, TIMM8B, TMA7, TMEM14B, TMEM14C, TMEM258, TOMM5, TOMM6, TOMM7, TPRKB, TRIM54, TRMT112, TXN, TXNDC17, UBL5, UQCC2, UQCC5, UQCR10, UQCR11, UQCRB, UQCRFS1, UQCRH, UQCRQ, VPS29

Set: Mitochondrial complex III deficiency
